mitochondrial respiratory chain complex III assembly
Candida dubliniensis CD36, Gene Ontology annotations

The aggregation, arrangement and bonding together of a set of components to form the cytochrome bc(1) complex (also known as ubiquinol-cytochrome c reductase), in the mitochondrial inner membrane.

Identifier: GO:0034551
Synonyms: mitochondrial cytochrome bc(1) complex assembly
Parent terms: is a respiratory chain complex III assembly; is a mitochondrial respiratory chain complex assembly
Aspect: biological process
Evidence codes: IEA electronic annotation

Genes annotated directly (1):
- MSS51 (Mss51p): acts upstream of or within, IEA
